Organism: Drosophila melanogaster
Source: Alliance of Genome Resources curated wild-type expression

Genes expressed here (7):
- DAT (Dopamine transporter): (adult stage, in situ reporter)
- Dh44 (Diuretic hormone 44): (adult stage, in situ reporter)
- fax (failed axon connections): (adult stage, in situ reporter)
- Ir94e (Ionotropic receptor 94e): (adult stage, in situ reporter)
- ple (pale): (adult stage, in situ reporter) PMID:27618265
- Vmat (Vesicular monoamine transporter): (adult stage, in situ reporter)
- zfh1 (Zn finger homeodomain 1): (adult stage, in situ reporter)

Structure: superior intermediate protocerebrum
A small synaptic neuropil domain of the adult located around and posterior to the mushroom body vertical lobe, in front of the superior fiber system and above the superior clamp. This domain is rich in loose fibers that project from the anterior optic tubercle in a medial-posterior direction. It also houses the arborizations of many neurons that connect with the vertical lobes.
Identifier: FBbt:00045032
Synonyms: SIP
Parent terms: is a synaptic neuropil domain; part of adult protocerebrum; part of superior neuropils
